Organism: Mus musculus
Source: CellMarker 2.0
Tissue: Epithelium
Condition: normal

Marker genes (2):
- Ly6a (lymphocyte antigen 6 family member A): reported as Sca-1; experiment (PMID 18067675)
- Cd24a (CD24a antigen): experiment (PMID 18067675)

Cell type: Epithelial cell, Epithelium
Cell Ontology: CL:0000066
Papers: Regulator of G-protein signalling 2 mRNA is differentially expressed in mammary epithelial subpopulations and over-expressed in the majority of breast cancers. Breast cancer research : BCR 2007 (PMID 18067675)
